# GO0048247 lymphocyte chemotaxis

Organism: Mus musculus
Source: miEAA, miRWalk GO mature

microRNAs (3):
mmu-miR-758-3p, mmu-miR-15a-5p, mmu-miR-122-5p
